Organism: Homo sapiens
Source: miEAA, miRWalk GO mature

microRNAs (60):
- hsa-let-7a-5p
- hsa-let-7b-5p
- hsa-let-7d-5p
- hsa-let-7e-5p
- hsa-miR-1-3p
- hsa-miR-100-5p
- hsa-miR-122-5p
- hsa-miR-1229-3p
- hsa-miR-124-3p
- hsa-miR-128-3p
- hsa-miR-1296-5p
- hsa-miR-130b-3p
- hsa-miR-132-3p
- hsa-miR-149-5p
- hsa-miR-155-5p
- hsa-miR-15a-5p
- hsa-miR-15b-5p
- hsa-miR-16-5p
- hsa-miR-182-5p
- hsa-miR-183-5p
- hsa-miR-186-5p
- hsa-miR-18a-3p
- hsa-miR-18b-5p
- hsa-miR-192-5p
- hsa-miR-193b-3p
- hsa-miR-19b-3p
- hsa-miR-21-5p
- hsa-miR-215-5p
- hsa-miR-221-3p
- hsa-miR-24-3p
- hsa-miR-26a-5p
- hsa-miR-26b-5p
- hsa-miR-27a-3p
- hsa-miR-27b-3p
- hsa-miR-29a-3p
- hsa-miR-30a-5p
- hsa-miR-30d-5p
- hsa-miR-320a-3p
- hsa-miR-320b
- hsa-miR-324-3p
- hsa-miR-324-5p
- hsa-miR-328-3p
- hsa-miR-331-3p
- hsa-miR-335-5p
- hsa-miR-342-3p
- hsa-miR-373-3p
- hsa-miR-375-3p
- hsa-miR-455-3p
- hsa-miR-484
- hsa-miR-590-3p
- hsa-miR-598-3p
- hsa-miR-615-3p
- hsa-miR-7-5p
- hsa-miR-708-5p
- hsa-miR-744-5p
- hsa-miR-769-5p
- hsa-miR-877-3p
- hsa-miR-9-5p
- hsa-miR-93-5p
- hsa-miR-98-5p

microRNA set: GO0042147 retrograde transport endosome to golgi
